Organism: Homo sapiens
Source: Enrichr library PFOCR Pathways 2023
Set type: genes read from a pathway figure of a published paper
Resource: https://pfocr.wikipathways.org/

Genes (9):
IFNAR1, JAK2, MMP2, MMP9, MYC, PIAS3, SOCS2, SOCS4, STAT3

Gene set: PMC7345582 F3
Study: PMC7345582
